Organism: Rattus norvegicus
Source: Gene Ontology annotations
Aspect: molecular function
Evidence codes: ISO sequence orthology

Genes annotated directly (1):
- Sord (sorbitol dehydrogenase): enables, ISO

GO term: ribitol 2-dehydrogenase (NAD+) activity
Catalysis of the reaction: D-ribitol + NAD+ = D-ribulose + H+ + NADH.
Identifier: GO:0050255
Parent terms: is a oxidoreductase activity, acting on the CH-OH group of donors, NAD or NADP as acceptor
